# sensory perception of chemical stimulus

Organism: Canis lupus familiaris
Source: Gene Ontology annotations
Aspect: biological process
Further genes annotated only to more specific terms: 771
Evidence codes: IBA biological aspect of ancestor; IEA electronic annotation

The series of events required for an organism to receive a sensory chemical stimulus, convert it to a molecular signal, and recognize and characterize the signal. This is a neurological process.

Genes annotated directly (4):
- CNGA4 (cyclic nucleotide gated channel subunit alpha 4): involved in, IBA
- CNGA2 (cyclic nucleotide gated channel subunit alpha 2): involved in, IBA
- CNGA1 (cyclic nucleotide gated channel subunit alpha 1): involved in, IBA
- GNAS (GNAS complex locus): involved in, IBA; IEA

Genes annotated directly: involved in, IEA (22):
- OR7A74 (olfactory receptor family 7 subfamily A member 74)
- TAAR5 (trace amine associated receptor 5)
- OR7G14 (olfactory receptor family 7 subfamily G member 14)
- OR7G8 (olfactory receptor family 7 subfamily G member 8)
- LOC119877769 (vomeronasal type-1 receptor 1-like)
- OR7G5 (olfactory receptor family 7 subfamily G member 5)
- A0A8I3MYW5
- OR7G7 (olfactory receptor family 7 subfamily G member 7)
- GNAL (G protein subunit alpha L)
- LOC106560070 (vomeronasal type-1 receptor 90)
- OR1I1 (olfactory receptor family 1 subfamily I member 1)
- A0A8I3PJK6
- A0A8I3NXB1
- OR1AF1 (olfactory receptor family 1 subfamily AF member 1)
- A0A8I3MY79
- A0A8I3RS72
- CANFAMV1R558 (vomeronasal 1 receptor canFamV1R558)
- OR7A54 (olfactory receptor family 7 subfamily A member 54)
- OR7A64 (olfactory receptor family 7 subfamily A member 64)
- A0A8I3MV34
- OR1E1 (olfactory receptor family 1 subfamily E member 1)
- OR7E154 (olfactory receptor family 7 subfamily E member 154)

Identifier: GO:0007606
Synonyms: chemosensory perception
Parent terms: is a sensory perception
Child terms with annotated genes: sensory perception of smell (744); detection of chemical stimulus involved in sensory perception (768); sensory perception of taste (39)
